# PD179597

Organism: Homo sapiens
Source: Probes & Drugs

Targets (6):
- GPM3: biochemical pActivity 4.33
- CHRM4 (cholinergic receptor muscarinic 4): biochemical pActivity 4.97
- CHRM2 (cholinergic receptor muscarinic 2): biochemical pActivity 4.97
- CHRM3 (cholinergic receptor muscarinic 3): biochemical pActivity 4.97
- CHRM1 (cholinergic receptor muscarinic 1): biochemical pActivity 4.97
- CHRM5 (cholinergic receptor muscarinic 5): biochemical pActivity 4.97
